Cell type: Radial glia like cell, Brain
Species: Mus musculus
Database: CellMarker 2.0
Papers: ROS Dynamics Delineate Functional States of Hippocampal Neural Stem Cells and Link to Their Activity-Dependent Exit from Quiescence. Cell stem cell 2020 (PMID 33275875)
Tissue: Brain
Condition: normal

Marker genes (10):
- Egfr (epidermal growth factor receptor): experiment (PMID 33275875)
- Gfap (glial fibrillary acidic protein): experiment (PMID 33275875)
- Gli1 (GLI-Kruppel family member GLI1): experiment (PMID 33275875)
- Lfng (LFNG O-fucosylpeptide 3-beta-N-acetylglucosaminyltransferase): experiment (PMID 33275875)
- Lpar1 (lysophosphatidic acid receptor 1): experiment (PMID 33275875)
- Nes (nestin): experiment (PMID 33275875)
- Nestin: experiment (PMID 33275875)
- Notch2 (notch 2): experiment (PMID 33275875)
- Prom1 (prominin 1): experiment (PMID 33275875)
- Slc1a3 (solute carrier family 1 (glial high affinity glutamate transporter), member 3): experiment (PMID 33275875)
